response to parathyroid hormone
Sus scrofa, Gene Ontology annotations

Any process that results in a change in state or activity of a cell or an organism (in terms of movement, secretion, enzyme production, gene expression, etc.) as a result of a parathyroid hormone stimulus.

Identifier: GO:0071107
Synonyms: response to parathyroid hormone stimulus
Parent terms: is a response to hormone
Child terms with annotated genes: cellular response to parathyroid hormone stimulus (2)
Aspect: biological process
Evidence codes: IEA electronic annotation

Genes annotated directly (1):
- CITED1 (Cbp/p300 interacting transactivator with Glu/Asp rich carboxy-terminal domain 1): involved in, IEA

Further genes annotated to more specific terms (2):
- SOST (sclerostin)
- MEF2C (myocyte enhancer factor 2C)
